# Regulation of Striated Muscle Contraction (GO:0006942)

Organism: Homo sapiens
Source: Enrichr library GO Biological Process 2026
Set type: genes annotated to a Gene Ontology biological process
Resource: http://www.geneontology.org/

Genes (31):
- ADGRD1 (adhesion G protein-coupled receptor D1)
- ANK2 (ankyrin 2)
- ATP1A2 (ATPase Na+/K+ transporting subunit alpha 2)
- ATP2A1 (ATPase sarcoplasmic/endoplasmic reticulum Ca2+ transporting 1)
- BMP10 (bone morphogenetic protein 10)
- C12orf57 (chromosome 12 open reading frame 57)
- CALM1 (calmodulin 1)
- CALM2 (calmodulin 2)
- CALM3 (calmodulin 3)
- CAV3 (caveolin 3)
- DMD (dystrophin)
- GJA5 (gap junction protein alpha 5)
- GNAS (GNAS complex locus)
- GRK2 (G protein-coupled receptor kinase 2)
- HCN4 (hyperpolarization activated cyclic nucleotide gated potassium channel 4)
- MYBPC3 (myosin binding protein C3)
- MYBPH (myosin binding protein H)
- MYL2 (myosin light chain 2)
- MYL3 (myosin light chain 3)
- NKX2-5 (NK2 homeobox 5)
- NOS1 (nitric oxide synthase 1)
- P2RX4 (purinergic receptor P2X 4)
- PRKACA (protein kinase cAMP-activated catalytic subunit alpha)
- RNF207 (ring finger protein 207)
- RYR2 (ryanodine receptor 2)
- SCN10A (sodium voltage-gated channel alpha subunit 10)
- SLC8A3 (solute carrier family 8 member A3)
- SMAD7 (SMAD family member 7)
- TNNI1 (troponin I1, slow skeletal type)
- TNNI3K (TNNI3 interacting kinase)
- TNNT3 (troponin T3, fast skeletal type)
